DLX4 (distal-less homeobox 4)
Homo sapiens, ChEA3 tissue library, lymphatic

Content: genes co-expressed with the factor in samples of this tissue

Co-expressed genes (300):
INSM1, RP11-20I20.1, DUX4L32, CDK5R2, CCER2, ADAM11, RP11-666O2.4, AC009948.7, AC092568.1, BARHL1, CBLL2, VTI1BP4, CTC-575C13.4, AL357140.1, ATOH1, TFAP2B, SHISAL2B, RP11-234A1.1, UNCX, C2orf69P3, CUL4AP1, NEUROD4, AKIRIN1P1, REXO1L6P, AL356806.3,
RP11-65E22.2, RP11-447H19.2, YPEL5P3, FAM166AP2, VN1R69P, RP11-272P10.3, MTND5P8, GRXCR1, AC136352.2, RP11-551G24.3, CICP9, RP11-321E2.7, MTCO3P43, SOD2P1, LUZP4, SAGE2P, OSBPL9P2, RP11-321E2.9, DYNLL1P1, RP11-311D14.1, CRIPTOP2, UBE2V1P11, ZNF859P, OR4C13, SALL3,
SOX1, RP3-481A17.1, MTND1P35, RP11-321E2.8, AC004022.8, C18orf63, ADAM24P, MTCO1P21, AK4P6, OR4D9, HMGB1P46, HEPACAM2, OR7C1, SGO1P1, RP11-713C19.2, KCTD9P3, AP000361.2, RP11-568G20.2, SHC1P1, RP11-25J3.2, USH2A, XPOTP1, RP5-837M10.1, AC104131.1, SEZ6L,
RP1-203P18.1, RP11-560B16.5, RP1-136J15.5, POU4F2, SLC31A1P1, CEACAMP11, RAX, RP13-638C3.6, KCNJ18, PAICSP4, GAPDHP24, RPL18AP15, FAM90A17, RP11-552O4.2, KCND2, EZH2P1, RP11-249L21.4, MTND3P22, RP11-697H10.1, CELF3, POU1F1, RPS3AP39, ASIC4, CLK2P1, RAC1P4,
PSAPL1, KCNMB3P1, RP11-656G20.1, RP11-404F10.6, ZNF479, SPMAP2, ACTL6B, MTATP6P26, IRX2, PTTG3P, ZNF536, KRT18P20, SNRPD2P1, SKA2P1, BRAFP1, BCRP7, THAP12P1, CTC-441N14.4, HNRNPH1P3, RP6-159A1.2, RP4-792G4.3, TCP10L3, ELAVL3, DNAJB3P, RBFOX1,
ELOA3BP, PKIB, CCDC187, PCNPP5, AC016734.2, SLITRK1, TMEM25, MSI1, CHCHD2P6, ZMAT4, RP11-160C18.2, LRTM2, RP11-301G23.1, PCDH8, SINHCAFP2, ESRRG, SPATA46, MSH4, YWHAEP5, RP4-614C10.1, RP1-4G17.5, RP11-211A18.2, RP13-492C18.2, PANX3, BEST2,
TTLL8, TPI1P1, CYP2D8P, AC005477.1, PRDX1P1, SSX9P, POLR3DP1, CNPY1, FDPSP2, RP11-529F4.1, RPS3AP34, EIF4BP2, ISL1, NACA2, CRHR2, NHLH1, PHB1P5, USH1G, CEACAMP10, PCDHB18P, SLC13A1, ZIM2, CHST9, RP1-179P9.3, HNRNPCP6,
BCO1, RCOR2, CD164L2, RP1-99E18.2, SLC47A2, YWHAZP4, HMGB1P11, RPH3A, SYT8, KRT36, CYCSP48, PBOV1, DPP10, RP11-240E2.2, KLHL10, PSG6, AHCYP4, AQP10, FCN2, LDHAL6FP, SEMA3E, RP11-475E11.9, TAC3, TMEM253, RP11-101E3.5,
YBX1P1, AC104057.1, SLC8A2, LMOD2, ATRNL1, AC021106.1, SPHAR, IGFBPL1, RP11-79L9.2, NOTUM, HMGN2P3, PCLO, ZNF676, PDIA2, RPS2P48, DPY19L2P1, CFAP61, FEM1A, ELAVL4, DBF4P1, ALLC, ATF4P3, GRM8, SERINC4, KCNQ2,
ACRV1, RPL7P11, NANOGP1, ATP2B3, NRXN1, MC2R, POU5F1P4, PTPRQ, WDR88, MYO3A, SPDYE7P, STK32A, HNRNPA1P15, AC234582.1, NPM1P35, SMIM18, CNTNAP5, CHEK2P2, YWHAZP2, RGS8, RRM2P3, C12orf56, RP11-886H22.1, DPPA4, SHC3,
AC000095.9, TTL, MYO15A, SPATA2P1, SRRM3, PSG9, TMEM215, ZPR1P1, RP11-369K16.1, RP11-488L18.1, KCNH6, KLF2P4, CAVIN4, CCNL1, ATP8A2, HTR1F, KISS1R, RP11-360O19.5, POU3F2, ASB11, REPS1, AC145141.1, SSXP10, KCNH7, UNC79,
ACAN, CNNM1, TUBB8, PSG1, VWC2, ADGRA1, CHRNA6, CLEC18C, NUFIP1P1, TMEM240, MYT1L, AVIL, AQP4, DACH1, SPTBN4, CELSR2, PCDHB12, ZNF263, TEKT2, TRIM45, COL22A1, SLC9A7P1, RP11-522B15.6, RP11-110J1.2, HINT3
